# Quiescent stem cell, Intestine

Organism: Mus musculus
Source: CellMarker 2.0
Tissue: Intestine
Condition: normal

Marker genes (3):
- Bmi1 (Bmi1 proto-oncogene, polycomb ring finger): experiment (PMID 30905741)
- Hopx (HOP homeobox): experiment (PMID 30905741)
- Lrig1 (leucine-rich repeats and immunoglobulin-like domains 1): experiment (PMID 30905741)

Papers: Insulin-like Growth Factor II: An Essential Adult Stem Cell Niche Constituent in Brain and Intestine. Stem cell reports 2019 (PMID 30905741)
